GO term: CCA codon-amino acid adaptor activity
Species: Candida albicans SC5314
Database: Gene Ontology annotations
Description: A triplet codon-amino acid adaptor activity that recognizes a CCA codon.
Identifier: GO:0033423
Parent terms: is a triplet codon-amino acid adaptor activity
Aspect: molecular function
Evidence codes: ISM sequence model; ISS sequence or structural similarity

Genes annotated directly (6):
- tP(UGG)3 (tRNA-Pro): enables, ISM PMID:9023104
- tP(UGG)2 (tRNA-Pro): enables, ISM PMID:9023104
- tP(UGG)1 (tRNA-Pro): enables, ISM PMID:9023104
- tP(UGG)4 (tRNA-Pro): enables, ISM PMID:9023104
- tP(UGG)6mt: enables, ISM PMID:9023104; ISS PMID:15449175
- tP(UGG)5 (tRNA-Pro): enables, ISM PMID:9023104
